Organism: Homo sapiens
Source: Harmonizome dataset InterPro Predicted Protein Domain Annotations
Set type: protein domain
Association: protein-protein domain associations by sequence similarity to domain signatures
Measurement: association by computational motif search

Genes (10):
DUOX1, DUOX2, EPX, LPO, MPO, PTGS1, PTGS2, PXDN, PXDNL, TPO

Gene list: Haem peroxidase
Link: https://www.ebi.ac.uk/interpro/entry/IPR010255
